MON2
Homo sapiens, miEAA, NPInter mature

microRNAs (38):
hsa-miR-100-3p hsa-miR-103a-2-5p hsa-miR-1290 hsa-miR-130a-3p hsa-miR-136-3p hsa-miR-141-3p hsa-miR-142-3p hsa-miR-15b-5p hsa-miR-16-1-3p hsa-miR-16-2-3p hsa-miR-17-3p hsa-miR-181a-3p hsa-miR-181b-5p hsa-miR-181c-3p hsa-miR-181d-5p hsa-miR-195-3p hsa-miR-2052 hsa-miR-22-3p hsa-miR-298 hsa-miR-302c-3p hsa-miR-3189-3p hsa-miR-323a-3p hsa-miR-329-3p hsa-miR-34a-3p hsa-miR-362-3p
hsa-miR-374a-3p hsa-miR-377-3p hsa-miR-424-5p hsa-miR-4276 hsa-miR-4307 hsa-miR-497-3p hsa-miR-503-3p hsa-miR-576-3p hsa-miR-607 hsa-miR-659-3p hsa-miR-9-3p hsa-miR-935 hsa-miR-944
